# primary autosomal recessive microcephaly 28

Organism: Xenopus tropicalis
Source: Alliance of Genome Resources disease annotations
Evidence codes: IEA electronic annotation

A primary autosomal recessive microcephaly that is characterized by reduced head size (down to -8 SD) and variably impaired intellectual development apparent from early childhood and that has material basis in homozygous mutation in the RRP7A gene on chromosome 22q13.

Associated genes (1):
- rrp7a (ribosomal RNA processing 7 homolog A): implicated via orthology, IEA based on RRP7A (Hsa)

Identifier: DOID:0051039
Synonyms: MCPH28
Parent terms: is a autosomal recessive primary microcephaly
